Structure: embryonic/larval alimentary canal
Species: Drosophila melanogaster
Database: Alliance of Genome Resources curated wild-type expression
Description: The entire embryonic/larval anatomical structure through which food and its digestion products are ingested, digested and excreted. At its anterior and posterior ends this includes structures that are not foregut or hindgut.
Identifier: FBbt:00100323
Parent terms: is a alimentary canal; part of larval digestive system
Child terms with annotated genes: embryonic/larval mouth (7); embryonic/larval gut (2361)
Further genes annotated only to more specific terms: 2362

Genes expressed here (1):
- mag (magro): (third instar larval stage, in situ reporter) PMID:22197324
